Organism: Homo sapiens
Source: Enrichr library BioPlex 2017
Set type: proteins that physically interact with the named protein or belong to its complex
Resource: http://bioplex.hms.harvard.edu/

Genes (12):
AMY1C, CCDC69, DEFB1, MRM3, NPPA, ODAPH, PMPCA, PPP4R1, PPP4R3A, PPP4R3B, SOST, SPINK2

Set: PMPCB
